Gene set: PMC9533694-MOL2-16-3410-s013.xlsx-FIR20vsREST DEMs-FIR20 Vs REST DEMs Down
Species: Homo sapiens
Database: Enrichr library Rummagene signatures
Study: PMC9533694
Set type: gene sets mined from supplementary tables of open-access papers
Resource: https://rummagene.com/

Labelled down (367):
A4GALT, AARD, ABCD1, ABCG2, ACER3, ADCY1, ADD3, ADGRG6, ADRA2A, ADRA2C, AFAP1L2, AFF3, AHRR, AK1, AKAP7, ALMS1, AMIGO2, AMPH, ANKRD39, ANKS1B, ANXA6, ARHGAP19, ARHGAP33, ARMC9, ARMCX1,
ARMCX2, ARMCX4, ARSJ, ASRGL1, ASS1, ATP6V1B2, B3GALT5, B4GALNT1, BAK1, BCL2, BCORL1, BIRC5, BMP8A, BMP8B, BRAF, BRCA2, CA12, CACHD1, CBY2, CCDC171, CCDC69, CCDC74A, CCDC74B, CCN5, CD320,
CDAN1, CDC20, CDCA3, CDK14, CENPH, CEP112, CEP72, CEP78, CERS4, CFAP161, CKAP2L, CKB, CLSTN2, CMTM8, COL9A2, COPS9, CORO1A, COX6C, CPAP, CRABP2, CSGALNACT2, CTSZ, CXCL12, CYP26B1, DCDC2,
DCPH1, DCX, DLG2, DLG4, DLGAP3, DNAJC6, DNASE1L2, DOK1, DOK4, DRD1, EEF1AKMT1, EFHD1, EFNB3, EHD2, EID1, ELP2, EMID1, EPB41L5, EPHA3, ESPL1, EVL, FADS2, FADS3, FAM171A1, FAM178B,
FAM234B, FCGRT, FEN1, FHL1, FKBP4, FLACC1, FN3K, FOXRED2, FREM2, FRMD4A, FUS, FZD4, FZD9, GALE, GDAP1, GDPD5, GGT5, GLYCTK, GNAZ, GNB1L, GNB4, GPR176, GPRC5B, GTF3A, GUCY1A1,
H1-5, HDAC9, HELB, HFE, HIVEP3, HJURP, HMCN1, HMMR, HSPB8, IFI30, IGF2BP2, IGFBP4, IGSF3, INHA, INKA2, INPP5J, INSYN1, IRX3, JAK2, JPH1, KATNAL1, KCNE4, KCNH1, KCNH2, KCNH3,
KCNJ3, KCNJ4, KCNK12, KCNK15, KCNK2, KHK, KIF1A, KIF20A, KITLG, KLHDC8B, KLHL15, KNDC1, KNSTRN, KREMEN2, KSR2, KYNU, L1CAM, LAGE3, LAMB1, LIN7A, LMBR1, LOXL2, LOXL3, LPCAT1, LRP1B,
LSAMP, LYNX1, LYNX1-SLURP2, MACF1, MALRD1, MAP3K8, MAPK13, MCOLN2, MGAT5B, MID1, MKI67, MME, MMP16, MTMR7, MYB, MYBL2, MYO16, N4BP3, NAB2, NCAPG2, NECTIN3, NEMP1, NES, NEURL1, NINJ1,
NKAIN1, NMNAT2, NPNT, NPY1R, NR4A1, NR4A2, NRXN3, NXNL2, NXPE3, OGFRL1, ORC1, OSGIN1, P2RY2, PACSIN1, PARVB, PCED1B, PCSK2, PDE10A, PDLIM2, PDZD4, PER1, PGAP1, PGBD5, PGM5, PIK3R1,
PKIB, PKMYT1, PKN3, PLAAT3, PLK1, PLS3, PLXDC2, PLXNA4, PLXNB3, PMP22, PNMA8B, POC1A, POLA2, PPARGC1A, PRDM1, PRDM16, PRKG1, PRR36, PRRT1B, PRXL2A, RAB11FIP2, RAB31, RAB3B, RAD51, RAD54B,
RAMP1, RAMP3, RASSF1, RASSF7, RECQL4, REEP2, RET, RFC3, RFTN1, RGS16, RGS22, RGS6, RHPN2, RHPN2P1, RIMS1, RIMS4, RNF150, RTN4RL1, RUNX2, SACK1D, SALL2, SARDH, SCAMP5, SCIN, SEMA3D,
SEMA4C, SEMA6B, SERPINA3, SERPINA5, SFMBT2, SFXN2, SGCG, SGO2, SGPP2, SHC4, SHCBP1, SHF, SHH, SHISA2, SHISA4, SKOR1, SLC16A7, SLC25A30, SLC2A14, SLC2A3, SLC39A6, SLC4A10, SLC6A17, SLC7A5, SLCO4A1,
SLITRK4, SMARCD3, SMIM5, SNX33, SOCS3, SORCS1, SOX11, SPATA33, ST6GAL1, STAT6, STMN3, STON1, STON1-GTF2A1L, STXBP1, SUSD4, SWI5, SYN3, SYNDIG1, SYNPO, SYNPO2, SYT12, TACC2, TATDN1, TENM3, TET1,
TEX14, TFPI, TGFB2, TGM2, THRA, TIPE1, TMEM106C, TMEM121, TMEM198, TMEM255A, TMEM26, TMEM64, TMEM65, TMEM94, TMTC1, TNIK, TNK2, TOMM34, TPRN, TRDMT1, TRIL, TRIM7, TRIM71, TTC7B, TTK,
UBE2C, UBL3, VGF, VIPR2, VMA21, WFIKKN1, WIPF1, WWP1, ZC3HAV1L, ZMYND11, ZNF429, ZNF511, ZNF608, ZNF827, ZNRF2, ZSCAN18, ZWINT
